Organism: Homo sapiens
Source: Enrichr library Rare Diseases AutoRIF ARCHS4 Predictions
Set type: genes associated with a disease
Resource: https://amp.pharm.mssm.edu/geneshot/

Genes (200):
ABCC1, ABL1, ACIN1, ACTN1, ACTN4, ADAM15, ADIPOR2, AHCY, AKT1, AKT1S1, ANKRD52, ANO6, AP3D1, APH1A, ATAD3A, ATXN2L, BAG6, BCAR1, BCL9L, BLTP2, CALR, CANT1, CAPN1, CAPN2, CAPNS1,
CARM1, CCAR2, CD151, CDC42BPB, CDC42EP1, CENPB, CERS2, CHPF2, CLPTM1, CLUH, CNOT12, COPG1, CRTAP, CTNNA1, CTNND1, DAG1, DHX37, DNM2, DVL3, EIF3B, EIF4G1, EIF4H, ERF, ERGIC1, ETF1,
FAM120A, FKBP10, FLII, FLNA, FLNB, GALNT2, GANAB, GATAD2A, GCN1, GIPC1, GNG12, GPR107, GTF3C1, HDGF, HDLBP, HIRA, HMGXB3, HNRNPL, HNRNPUL1, HUWE1, HYOU1, ICMT, INCENP, INF2, INPPL1,
INTS1, IPO7, IRAK1, ISY1-RAB43, ITGB1, ITGB5, ITPR3, KDELR2, KDM5C, KHSRP, KIFC1, KIRREL1, KLF16, LAMB1, LAMB2, LAMC1, LAMP1, LARP1, LASP1, LIMA1, LMNA, LMNB2, LONP1, LRP5, LRRC59,
MAPKAP1, MGAT4B, MINK1, MLEC, MOGS, MYBBP1A, MYH9, MYO1C, MYO1E, MYOF, NACC1, NDST1, NELFB, NFE2L1, NIBAN2, NOMO1, NOMO2, NOP9, NPLOC4, NUCB1, OSMR, P4HB, PCNX3, PDIA3, PDIA4,
PES1, PHRF1, PIEZO1, PKM, PLCB3, PLOD1, PLOD3, PLXNB2, POFUT1, PRKCSH, PRPF19, PRPF8, PRRC2A, PSMD3, PTBP1, PTPA, PVR, RAB1B, RAB35, RAB5C, RAD23B, RANGAP1, RARG, RHOC, RPN1,
RRBP1, RUSF1, SCAF1, SCRIB, SDF4, SEC16A, SEC61A1, SENP3, SEPTIN9, SERPINH1, SHB, SHC1, SLC12A4, SLC1A5, SLC27A4, SLC39A7, SLC4A2, SLC7A1, SMARCD2, SMG5, SMPD4, SND1, SNX33, SNX9, SUPT6H,
SURF4, SZRD1, TAOK2, TJP2, TM9SF3, TM9SF4, TMBIM1, TMED9, TMEM214, TMEM63B, TNFRSF12A, TPD52L2, TPM4, TRAF7, TRIM28, U2AF2, UBE2Z, UBE3C, UPF1, VARS1, VCP, WDR1, YKT6, ZC3H7B, ZDHHC5

Gene list: Malignant cylindroma
